guanosine catabolic process
Bos taurus, Gene Ontology annotations

The chemical reactions and pathways resulting in the breakdown of guanine, guanine riboside, a nucleoside with a wide species distribution.

Identifier: GO:0046115
Synonyms: guanosine breakdown; guanosine catabolism; guanosine degradation
Parent terms: is a guanosine metabolic process; is a guanosine-containing compound catabolic process
Aspect: biological process
Evidence codes: IBA biological aspect of ancestor

Genes annotated directly (2):
- PNP (purine nucleoside phosphorylase): involved in, IBA
- LOC790312 (purine nucleoside phosphorylase): involved in, IBA
